Organism: Homo sapiens
Source: HGNC gene groups

Members (4):
TSEN15, TSEN2, TSEN34, TSEN54

Gene group: tRNA-splicing endonuclease subunits (TSEN)
References: PMID:15109492.
Identifier: HGNC group 776
